protein-DNA complex disassembly
Bos taurus, Gene Ontology annotations

The disaggregation of a protein-DNA complex into its constituent components.

Identifier: GO:0032986
Synonyms: DNA-protein complex disassembly
Parent terms: is a protein-containing complex disassembly; is a protein-DNA complex organization
Child terms with annotated genes: nucleosome disassembly (6); DNA recombinase disassembly (2)
Aspect: biological process
Evidence codes: IEA electronic annotation

Genes annotated directly (2):
- MYC (MYC proto-oncogene, bHLH transcription factor): involved in, IEA
- RPL23 (ribosomal protein L23): involved in, IEA

Further genes annotated to more specific terms (8):
ATAD2 ATAD2B FIGNL1 FIRRM GRWD1 H2BC1 SSRP1 TNP1
